Plecturocebus brunneus: curated Gene Ontology annotations
Source: UniProt-GOA
Evidence codes: ISS sequence or structural similarity

alpha-(1,2)-fucosyltransferase activity (molecular function, GO:0031127)
- FUT1 (Galactoside alpha-(1,2)-fucosyltransferase 1): enables, ISS

glycoprotein biosynthetic process (biological process, GO:0009101)
- FUT1: involved in, ISS

olfactory bulb development (biological process, GO:0021772)
- FUT1: involved in, ISS

positive regulation of cell-matrix adhesion (biological process, GO:0001954)
- FUT1: involved in, ISS

positive regulation of endothelial cell migration (biological process, GO:0010595)
- FUT1: involved in, ISS

positive regulation of endothelial cell-matrix adhesion (biological process, GO:1904906)
- FUT1: involved in, ISS

positive regulation of sprouting angiogenesis (biological process, GO:1903672)
- FUT1: involved in, ISS
